Organism: Nakaseomyces glabratus CBS 138
Source: Candida Genome Database phenotype annotations (part 5 of 9)
Aspect: observable

Genes whose perturbation gives this phenotype, continued:
- HCR1 (translation initiation factor eIF3 core subunit j): null, haploid, systematic mutation set PMID:32819971
- HCS1: null, haploid, systematic mutation set PMID:32819971
- HDA1: null, haploid, systematic mutation set PMID:32819971
- HDA2: null, haploid, systematic mutation set PMID:32819971
- HDA3: null, haploid, systematic mutation set PMID:32819971
- HED1: null, haploid, systematic mutation set PMID:32819971
- HEH2: null, haploid, systematic mutation set PMID:32819971
- HEK2: null, haploid, systematic mutation set PMID:32819971
- HEL1: null, haploid, systematic mutation set PMID:32819971
- HEL2: null, haploid, systematic mutation set PMID:32819971
- HEM1 (5-aminolevulinate synthase): null, haploid, systematic mutation set PMID:32819971
- HEM12: null, haploid, systematic mutation set PMID:32819971
- HEM14: null, haploid, systematic mutation set PMID:32819971
- HEM2: null, haploid, systematic mutation set PMID:32819971
- HEM25: null, haploid, systematic mutation set PMID:32819971
- HEM4: null, haploid, systematic mutation set PMID:32819971
- HER1: null, haploid, systematic mutation set PMID:32819971
- HER2: null, haploid, systematic mutation set PMID:32819971
- HES1: null, haploid, systematic mutation set PMID:32819971
- HEX3: null, haploid, systematic mutation set PMID:32819971
- HFD1: null, haploid, systematic mutation set PMID:32819971
- HFL1 (Hfl1p): null, haploid, systematic mutation set PMID:32819971
- HFM1: null, haploid, systematic mutation set PMID:32819971
- HGC1: null, haploid, systematic mutation set PMID:32819971
- HGH1: null, haploid, systematic mutation set PMID:32819971
- HHF1: null, haploid, systematic mutation set PMID:32819971; null, haploid, classical genetics PMID:32134928
- HHF2: null, haploid, classical genetics PMID:32134928; null, haploid, systematic mutation set PMID:32819971
- HHF3: null, haploid, classical genetics PMID:32134928; null, haploid, systematic mutation set PMID:32819971
- HHO1: null, haploid, systematic mutation set PMID:32819971
- HHT1: null, haploid, classical genetics PMID:32134928; null, haploid, systematic mutation set PMID:32819971
- HHT2: null, haploid, classical genetics PMID:32134928; null, haploid, systematic mutation set PMID:32819971
- HHT3: null, haploid, systematic mutation set PMID:32819971; null, haploid, classical genetics PMID:32134928
- HIF1: null, haploid, systematic mutation set PMID:32819971
- HIM1: null, haploid, systematic mutation set PMID:32819971
- HIP1: null, haploid, systematic mutation set PMID:32819971
- HIR1: null, haploid, systematic mutation set PMID:32819971
- HIR2: null, haploid, systematic mutation set PMID:32819971
- HIR3: null, haploid, systematic mutation set PMID:32819971
- HIS1: null, haploid, systematic mutation set PMID:32819971
- HIS2: null, haploid, systematic mutation set PMID:32819971
- HIS3: null, haploid, classical genetics PMID:10049916; null, haploid, classical genetics PMID:8522176; null, haploid, systematic mutation set PMID:32819971
- HIS4: null, haploid, systematic mutation set PMID:32819971
- HIS5: null, haploid, systematic mutation set PMID:32819971
- HIS6: null, haploid, systematic mutation set PMID:32819971
- HIS7: null, haploid, systematic mutation set PMID:32819971
- HKR1: null, haploid, systematic mutation set PMID:32819971
- HLJ1: null, haploid, systematic mutation set PMID:32819971
- HLP: null, haploid, systematic mutation set PMID:32819971; null, haploid, classical genetics PMID:24987864
- HMI1 (ATP-dependent 3'-5' DNA helicase): null, haploid, systematic mutation set PMID:32819971
- HMO1: null, haploid, systematic mutation set PMID:32819971
- HMS1: null, haploid, systematic mutation set PMID:32819971
- HMT1: null, haploid, systematic mutation set PMID:32819971
- HMX1: null, haploid, systematic mutation set PMID:32819971; null, haploid, classical genetics PMID:24987864
- HNM1: null, haploid, systematic mutation set PMID:32819971
- HNT1 (adenosine 5'-monophosphoramidase): null, haploid, systematic mutation set PMID:32819971
- HNT2: null, haploid, systematic mutation set PMID:32819971
- HNT3: null, haploid, systematic mutation set PMID:32819971
- HO (Hop): null, haploid, systematic mutation set PMID:32819971
- HOB2 (Hob2p): null, haploid, systematic mutation set PMID:32819971
- HOC1: null, haploid, systematic mutation set PMID:32819971
- HOF1: null, haploid, systematic mutation set PMID:32819971
- HOG1: null, haploid, systematic mutation set PMID:32819971; null, haploid, classical genetics PMID:25772226
- HOM2: null, haploid, systematic mutation set PMID:32819971
- HOM3: null, haploid, systematic mutation set PMID:32819971
- HOP1: null, haploid, systematic mutation set PMID:32819971
- HOP2: null, haploid, systematic mutation set PMID:32819971
- HOR7: null, haploid, systematic mutation set PMID:32819971
- HOS1 (histone deacetylase): null, haploid, systematic mutation set PMID:32819971
- HOS2: null, haploid, classical genetics PMID:33318139; null, haploid, systematic mutation set PMID:32819971
- HOS3: null, haploid, systematic mutation set PMID:32819971
- HOS4: null, haploid, systematic mutation set PMID:32819971
- HOT1: null, haploid, systematic mutation set PMID:32819971
- HPC2: null, haploid, systematic mutation set PMID:32819971
- HPM1: null, haploid, systematic mutation set PMID:32819971
- HPR1: null, haploid, systematic mutation set PMID:32819971
- HPT1: null, haploid, systematic mutation set PMID:32819971
- HRD1: null, haploid, systematic mutation set PMID:32819971
- HRD3: null, haploid, systematic mutation set PMID:32819971
- HRK1: null, haploid, systematic mutation set PMID:32819971
- HRP1: null, haploid, systematic mutation set PMID:32819971
- HRQ1: null, haploid, systematic mutation set PMID:32819971
- HRR25: null, haploid, systematic mutation set PMID:32819971
- HRT2: null, haploid, systematic mutation set PMID:32819971
- HRT3: null, haploid, systematic mutation set PMID:32819971
- HSE1: null, haploid, systematic mutation set PMID:32819971
- HSF1: null, haploid, systematic mutation set PMID:32819971
- HSL1: null, haploid, systematic mutation set PMID:32819971
- HSL7: null, haploid, systematic mutation set PMID:32819971
- HSM3: null, haploid, systematic mutation set PMID:32819971
- HSP104: null, haploid, systematic mutation set PMID:32819971
- HSP12: null, haploid, systematic mutation set PMID:32819971; null, haploid, classical genetics PMID:22880130
- HSP30: null, haploid, systematic mutation set PMID:32819971
- HSP31: null, haploid, systematic mutation set PMID:32819971
- HSP42: null, haploid, systematic mutation set PMID:32819971
- HSP78: null, haploid, systematic mutation set PMID:32819971
- HST1: null, haploid, classical genetics PMID:19451228; null, haploid, systematic mutation set PMID:32819971
- HST2: null, haploid, systematic mutation set PMID:32819971
- HST4 (NAD-dependent histone deacetylase HST4): null, haploid, systematic mutation set PMID:32819971
- HSV2: null, haploid, systematic mutation set PMID:32819971
- HTA2: null, haploid, systematic mutation set PMID:32819971
- HTB2: null, haploid, systematic mutation set PMID:32819971
- HTD2: null, haploid, systematic mutation set PMID:32819971
- HTL1: null, haploid, systematic mutation set PMID:32819971
- HTZ1: null, haploid, classical genetics PMID:38743788; null, haploid, systematic mutation set PMID:32819971
- HUA1: null, haploid, systematic mutation set PMID:32819971
- HUB1: null, haploid, systematic mutation set PMID:32819971
- HUL4: null, haploid, systematic mutation set PMID:32819971
- HUL5: null, haploid, systematic mutation set PMID:32819971
- HUT1: null, haploid, systematic mutation set PMID:32819971
- HXK2 (HXK2): null, haploid, systematic mutation set PMID:32819971
- HXT1: null, haploid, systematic mutation set PMID:32819971
- HXT14: null, haploid, systematic mutation set PMID:32819971
- HXT3: null, haploid, systematic mutation set PMID:32819971
- HXT4: null, haploid, systematic mutation set PMID:32819971
- HXT4/6/7: null, haploid, classical genetics PMID:36271293; null, haploid, systematic mutation set PMID:32819971
- HXT5: null, haploid, systematic mutation set PMID:32819971
- HXT6/7: null, haploid, systematic mutation set PMID:32819971; null, haploid, classical genetics PMID:36271293
- IAH1 (isoamyl acetate-hydrolyzing esterase): null, haploid, systematic mutation set PMID:32819971
- IAI11: null, haploid, systematic mutation set PMID:32819971
- IAT4: null, haploid, systematic mutation set PMID:32819971
- IBA57: null, haploid, systematic mutation set PMID:32819971
- IBD2: null, haploid, systematic mutation set PMID:32819971
- ICE2: null, haploid, systematic mutation set PMID:32819971
- ICL1: null, haploid, systematic mutation set PMID:32819971; null, haploid, classical genetics PMID:30808979
- ICL2: null, haploid, systematic mutation set PMID:32819971
- ICP55: null, haploid, systematic mutation set PMID:32819971
- ICS2: null, homozygous diploid, classical genetics PMID:40973158; null, haploid, systematic mutation set PMID:32819971; null, haploid, classical genetics PMID:40973158
- ICT1: null, haploid, systematic mutation set PMID:32819971
- IDH1: null, haploid, systematic mutation set PMID:32819971
- IDH2: null, haploid, systematic mutation set PMID:32819971
- IDP1: null, haploid, systematic mutation set PMID:32819971
- IDP2: null, haploid, systematic mutation set PMID:32819971
- IDP3: null, haploid, systematic mutation set PMID:32819971
- IDS2: null, haploid, systematic mutation set PMID:32819971
- IES1: null, haploid, systematic mutation set PMID:32819971
- IES2: null, haploid, systematic mutation set PMID:32819971
- IES3: null, haploid, systematic mutation set PMID:32819971
- IES4: null, haploid, systematic mutation set PMID:32819971
- IES5: null, haploid, systematic mutation set PMID:32819971
- IES6: null, haploid, systematic mutation set PMID:32819971
- IFM1: null, haploid, systematic mutation set PMID:32819971
- IGO2: null, haploid, systematic mutation set PMID:32819971
- IKI1: null, haploid, systematic mutation set PMID:32819971
- IKI3: null, haploid, systematic mutation set PMID:32819971
- IKS1: null, haploid, systematic mutation set PMID:32819971
- ILT1 (Ilt1p): null, haploid, systematic mutation set PMID:32819971
- ILV6: null, haploid, systematic mutation set PMID:32819971
- IME1: null, haploid, systematic mutation set PMID:32819971
- IME2: null, haploid, systematic mutation set PMID:32819971
- IME4: null, haploid, systematic mutation set PMID:32819971
- IMG1: null, haploid, systematic mutation set PMID:32819971
- IMG2: null, haploid, systematic mutation set PMID:32819971
- IMH1: null, haploid, systematic mutation set PMID:32819971
- IML1: null, haploid, systematic mutation set PMID:32819971
- IML2: null, haploid, systematic mutation set PMID:32819971
- IMO32: null, haploid, systematic mutation set PMID:32819971
- IMP1: null, haploid, systematic mutation set PMID:32819971
- IMP2: null, haploid, systematic mutation set PMID:32819971
- IMP21: null, haploid, systematic mutation set PMID:32819971
- INA1: null, haploid, systematic mutation set PMID:32819971
- INA17: null, haploid, systematic mutation set PMID:32819971
- INM1: null, haploid, systematic mutation set PMID:32819971
- INM2: null, haploid, systematic mutation set PMID:32819971
- INN1: null, haploid, systematic mutation set PMID:32819971
- INO1: null, haploid, systematic mutation set PMID:32819971
- INO2 (Ino2p): null, haploid, classical genetics PMID:19875437; null, haploid, systematic mutation set PMID:32819971
- INO4: null, haploid, classical genetics PMID:19875437; null, haploid, systematic mutation set PMID:32819971
- INO80 (chromatin-remodeling ATPase INO80): null, haploid, systematic mutation set PMID:32819971
- INP1: null, haploid, systematic mutation set PMID:32819971
- INP2: null, haploid, systematic mutation set PMID:32819971
- INP51 (phosphoinositide 5-phosphatase INP51): null, haploid, systematic mutation set PMID:32819971
- INP53: null, haploid, systematic mutation set PMID:32819971
- INP54: null, haploid, systematic mutation set PMID:32819971
- INT1: null, haploid, systematic mutation set PMID:32819971
- IOC2 (Ioc2p): null, haploid, systematic mutation set PMID:32819971
- IOC3: null, haploid, systematic mutation set PMID:32819971
- IPC1: null, haploid, systematic mutation set PMID:32819971
- IPK1: null, haploid, systematic mutation set PMID:32819971
- IPT1: null, haploid, classical genetics PMID:35887407; null, haploid, systematic mutation set PMID:32819971
- IQG1: null, haploid, systematic mutation set PMID:32819971
- IRA1: null, haploid, systematic mutation set PMID:32819971
- IRA2: null, haploid, systematic mutation set PMID:32819971
- IRC15: null, haploid, systematic mutation set PMID:32819971
- IRC19: null, haploid, systematic mutation set PMID:32819971
- IRC20: null, haploid, systematic mutation set PMID:32819971
- IRC21: null, haploid, systematic mutation set PMID:32819971
- IRC22: null, haploid, systematic mutation set PMID:32819971
- IRC23: null, haploid, systematic mutation set PMID:32819971
- IRC25: null, haploid, systematic mutation set PMID:32819971
- IRC3: null, haploid, systematic mutation set PMID:32819971
- IRC5: null, haploid, systematic mutation set PMID:32819971
- IRC6: null, haploid, systematic mutation set PMID:32819971
- IRC8: null, haploid, systematic mutation set PMID:32819971
- IRE1: null, haploid, systematic mutation set PMID:32819971; null, haploid, classical genetics PMID:23382685
- IRS4: null, haploid, systematic mutation set PMID:32819971
- ISA1: null, haploid, systematic mutation set PMID:32819971
- ISA2: null, haploid, systematic mutation set PMID:32819971
- ISC1: null, haploid, classical genetics PMID:42713239
- ISC10: null, haploid, systematic mutation set PMID:32819971
- ISD11: null, haploid, systematic mutation set PMID:32819971
- ISM1: null, haploid, systematic mutation set PMID:32819971
- ISN1: null, haploid, systematic mutation set PMID:32819971
- ISR1: null, haploid, systematic mutation set PMID:32819971
- IST1: null, haploid, systematic mutation set PMID:32819971
- IST2: null, haploid, systematic mutation set PMID:32819971
- IST3: null, haploid, systematic mutation set PMID:32819971
- ISU1: null, haploid, systematic mutation set PMID:32819971
- ISU2: null, haploid, systematic mutation set PMID:32819971
- ISW1: null, haploid, systematic mutation set PMID:32819971
- ISW2: null, haploid, classical genetics PMID:38632999
- ISY1 (Isy1p): null, haploid, systematic mutation set PMID:32819971
- ITR1: null, haploid, systematic mutation set PMID:32819971
- ITT1: null, haploid, systematic mutation set PMID:32819971
- IVY1: null, haploid, systematic mutation set PMID:32819971
- IWR1: null, haploid, systematic mutation set PMID:32819971
- IZH1: null, haploid, systematic mutation set PMID:32819971
- IZH2: null, haploid, systematic mutation set PMID:32819971
- IZH3: null, haploid, systematic mutation set PMID:32819971
- IZH4: null, haploid, systematic mutation set PMID:32819971
- JAB1: null, haploid, systematic mutation set PMID:32819971
- JAC1: null, haploid, systematic mutation set PMID:32819971
- JEM1: null, haploid, systematic mutation set PMID:32819971
- JHD1: null, haploid, systematic mutation set PMID:32819971
- JHD2: null, haploid, systematic mutation set PMID:32819971
- JID1: null, haploid, systematic mutation set PMID:32819971
- JIP4: null, haploid, systematic mutation set PMID:32819971
- JJJ1: null, haploid, classical genetics PMID:29507891; null, haploid, systematic mutation set PMID:32819971
- JJJ2: null, haploid, systematic mutation set PMID:32819971
- JJJ3: null, haploid, systematic mutation set PMID:32819971
- JLP2: null, haploid, systematic mutation set PMID:32819971
- JNM1: null, haploid, systematic mutation set PMID:32819971
- JSN1: null, haploid, systematic mutation set PMID:32819971
- KAP114: null, haploid, systematic mutation set PMID:32819971
- KAP120: null, haploid, systematic mutation set PMID:32819971
- KAP123: null, haploid, systematic mutation set PMID:32819971
- KAR4: null, haploid, systematic mutation set PMID:32819971
- KAR5: null, haploid, systematic mutation set PMID:32819971
- KAR9: null, haploid, systematic mutation set PMID:32819971
- KCH1: null, haploid, systematic mutation set PMID:32819971
- KEL1: null, haploid, systematic mutation set PMID:32819971
- KEL3: null, haploid, systematic mutation set PMID:32819971
- KEM1: null, haploid, systematic mutation set PMID:32819971
- KES1: null, haploid, systematic mutation set PMID:32819971
- KEX1: null, haploid, systematic mutation set PMID:32819971
- KEX2: null, haploid, classical genetics PMID:11580846; null, haploid, systematic mutation set PMID:32819971
- KGD1: null, haploid, systematic mutation set PMID:32819971; null, haploid, classical genetics, kgd1:: kan PMID:20222442
- KGD2: null, haploid, systematic mutation set PMID:32819971
- KGD4: null, haploid, systematic mutation set PMID:32819971
- KHA1: null, haploid, systematic mutation set PMID:32819971
- KIN1: null, haploid, systematic mutation set PMID:32819971
- KIN2: null, haploid, systematic mutation set PMID:32819971
- KIN3: null, haploid, systematic mutation set PMID:32819971
- KIN4: null, haploid, systematic mutation set PMID:32819971
- KIP2: null, haploid, systematic mutation set PMID:32819971
- KIP3: null, haploid, systematic mutation set PMID:32819971
- KKQ8: null, haploid, systematic mutation set PMID:32819971
- KNH1: null, haploid, classical genetics PMID:9748432; null, haploid, systematic mutation set PMID:32819971
- KNS1: null, haploid, systematic mutation set PMID:32819971
- KRE1: null, haploid, systematic mutation set PMID:32819971
- KRE2 (alpha-1,2-mannosyltransferase KRE2): null, haploid, systematic mutation set PMID:32819971
- KRE29: null, haploid, classical genetics PMID:16775745
- KRE9 (Kre9p): null, haploid, classical genetics PMID:9748432
- KSP1 (putative serine/threonine protein kinase KSP1): null, haploid, classical genetics PMID:41718479; null, haploid, systematic mutation set PMID:32819971
- KSS1: null, haploid, systematic mutation set PMID:32819971
- KTI11: null, haploid, systematic mutation set PMID:32819971
- KTI12: null, haploid, systematic mutation set PMID:32819971
- KTR1: null, haploid, systematic mutation set PMID:32819971
- KTR6: null, haploid, systematic mutation set PMID:32819971
- KXD1: null, haploid, systematic mutation set PMID:32819971
- LAA1: null, haploid, systematic mutation set PMID:32819971
- LAA2: null, haploid, systematic mutation set PMID:32819971
- LAC1: null, haploid, systematic mutation set PMID:32819971
- LAF1: null, haploid, systematic mutation set PMID:32819971
- LAG1: null, haploid, systematic mutation set PMID:32819971
- LAG2: null, haploid, systematic mutation set PMID:32819971
- LAM5: null, haploid, systematic mutation set PMID:32819971
- LAM6: null, haploid, systematic mutation set PMID:32819971
- LAP2: null, haploid, systematic mutation set PMID:32819971
- LAP3: null, haploid, systematic mutation set PMID:32819971
- LAS17: null, haploid, systematic mutation set PMID:32819971
- LAS21: null, haploid, classical genetics PMID:38171022; null, haploid, systematic mutation set PMID:32819971
- LAT1: null, haploid, systematic mutation set PMID:32819971
- LCB4: null, haploid, systematic mutation set PMID:32819971
- LCL2: null, haploid, systematic mutation set PMID:32819971
- LCP5: null, haploid, systematic mutation set PMID:32819971
- LDB16: null, haploid, systematic mutation set PMID:32819971
- LDB17: null, haploid, systematic mutation set PMID:32819971
- LDB19 (Ldb19p): null, haploid, systematic mutation set PMID:32819971
- LDB7: null, haploid, systematic mutation set PMID:32819971
- LDH1: null, haploid, systematic mutation set PMID:32819971
- LDS1: null, haploid, systematic mutation set PMID:32819971
- LDS2: null, haploid, systematic mutation set PMID:32819971
- LEC1: null, haploid, systematic mutation set PMID:32819971
- LEE1: null, haploid, systematic mutation set PMID:32819971
- LEM3: null, haploid, systematic mutation set PMID:32819971; null, haploid, classical genetics PMID:22909030; null, haploid, classical genetics PMID:16078083
- LEO1: null, haploid, systematic mutation set PMID:32819971
- LEU1: null, haploid, systematic mutation set PMID:32819971
- LEU2: null, haploid, systematic mutation set PMID:32819971
- LEU3: null, haploid, systematic mutation set PMID:32819971
- LEU4 (2-isopropylmalate synthase LEU4): null, haploid, systematic mutation set PMID:32819971
- LEU5: null, haploid, systematic mutation set PMID:32819971
- LFT1: null, haploid, systematic mutation set PMID:32819971
- LGE1 (Lge1p): null, haploid, systematic mutation set PMID:32819971
- LHP1: null, haploid, systematic mutation set PMID:32819971
- LIA1: null, haploid, systematic mutation set PMID:32819971
- LIF1 (Lif1p): null, haploid, systematic mutation set PMID:32819971
- LIG4: null, haploid, systematic mutation set PMID:32819971
- LIH1: null, haploid, systematic mutation set PMID:32819971
- LIN1: null, haploid, systematic mutation set PMID:32819971
- LIP2: null, haploid, systematic mutation set PMID:32819971
- LIP5: null, haploid, systematic mutation set PMID:32819971
- LMO1: null, haploid, systematic mutation set PMID:32819971
- LNP1: null, haploid, systematic mutation set PMID:32819971
- LOC1 (Loc1p): null, haploid, systematic mutation set PMID:32819971
- LOG1: null, haploid, systematic mutation set PMID:32819971
- LOS1: null, haploid, systematic mutation set PMID:32819971
- LOT5: null, haploid, systematic mutation set PMID:32819971
- LPL1: null, haploid, systematic mutation set PMID:32819971
- LPP1: null, haploid, systematic mutation set PMID:32819971
- LPT1: null, haploid, systematic mutation set PMID:32819971
- LPX1: null, haploid, systematic mutation set PMID:32819971
- LRE1: null, haploid, systematic mutation set PMID:32819971
- LRG1: null, haploid, systematic mutation set PMID:32819971
- LRO1: null, haploid, systematic mutation set PMID:32819971
- LRP1: null, haploid, systematic mutation set PMID:32819971
- LSB3: null, haploid, systematic mutation set PMID:32819971
- LSB5: null, haploid, systematic mutation set PMID:32819971
- LSC1: null, haploid, systematic mutation set PMID:32819971
- LSC2: null, haploid, systematic mutation set PMID:32819971
- LSM12: null, haploid, systematic mutation set PMID:32819971
- LSM6: null, haploid, systematic mutation set PMID:32819971
- LSM7: null, haploid, systematic mutation set PMID:32819971
- LSM8: null, haploid, systematic mutation set PMID:32819971
- LSO2 (Lso2p): null, haploid, systematic mutation set PMID:32819971
- LSP1: null, haploid, systematic mutation set PMID:32819971
- LST4: null, haploid, systematic mutation set PMID:32819971
- LST7: null, haploid, systematic mutation set PMID:32819971
- LTP1: null, haploid, systematic mutation set PMID:32819971
- LTV1: null, haploid, systematic mutation set PMID:32819971
- LUG1: null, haploid, systematic mutation set PMID:32819971
- LYS1: null, haploid, systematic mutation set PMID:32819971
- LYS12: null, haploid, systematic mutation set PMID:32819971
- LYS14 (Lys14p): null, haploid, classical genetics PMID:24657903; null, haploid, systematic mutation set PMID:32819971
- LYS2: null, haploid, systematic mutation set PMID:32819971
- LYS21: null, haploid, systematic mutation set PMID:32819971
- LYS4: null, haploid, systematic mutation set PMID:32819971
- LYS5: null, haploid, systematic mutation set PMID:32819971
- LYS7: null, haploid, systematic mutation set PMID:32819971
- MAC1: null, haploid, systematic mutation set PMID:32819971
- MAD1: null, haploid, systematic mutation set PMID:32819971
- MAD2: null, haploid, systematic mutation set PMID:32819971
- MAE1: null, haploid, systematic mutation set PMID:32819971
- MAG1: null, haploid, systematic mutation set PMID:32819971
- MAG2: null, haploid, systematic mutation set PMID:32819971
- MAK10: null, haploid, systematic mutation set PMID:32819971
- MAK21: null, haploid, systematic mutation set PMID:32819971
- MAK3: null, haploid, systematic mutation set PMID:32819971
- MAK32: null, haploid, systematic mutation set PMID:32819971
- MAM1: null, haploid, systematic mutation set PMID:32819971
- MAM33: null, haploid, systematic mutation set PMID:32819971
- MAP2: null, haploid, systematic mutation set PMID:32819971
- MATalpha2: null, haploid, systematic mutation set PMID:32819971
- MAY24: null, haploid, systematic mutation set PMID:32819971
- MBF1: null, haploid, systematic mutation set PMID:32819971
- MBP1: null, haploid, systematic mutation set PMID:32819971
- MBR1: null, haploid, systematic mutation set PMID:32819971
- MCH1: null, haploid, systematic mutation set PMID:32819971
- MCH4: null, haploid, systematic mutation set PMID:32819971
- MCM1: null, haploid, systematic mutation set PMID:32819971
- MCM16: null, haploid, systematic mutation set PMID:32819971
- MCO10: null, haploid, systematic mutation set PMID:32819971
- MCO12: null, haploid, systematic mutation set PMID:32819971
- MCO14: null, haploid, systematic mutation set PMID:32819971
- MCO32: null, haploid, systematic mutation set PMID:32819971
- MCP1: null, haploid, systematic mutation set PMID:32819971
- MCR1: null, haploid, systematic mutation set PMID:32819971
- MCT1: null, haploid, systematic mutation set PMID:32819971
- MCX1: null, haploid, systematic mutation set PMID:32819971
- MCY1: null, haploid, systematic mutation set PMID:32819971
- MDE1: null, haploid, systematic mutation set PMID:32819971
- MDG1: null, haploid, systematic mutation set PMID:32819971
- MDH1: null, haploid, systematic mutation set PMID:32819971
- MDH2: null, haploid, systematic mutation set PMID:32819971
- MDH3: null, haploid, systematic mutation set PMID:32819971
- MDJ1: null, haploid, systematic mutation set PMID:32819971
- MDJ2: null, haploid, systematic mutation set PMID:32819971
- MDL1: null, haploid, classical genetics PMID:35038899; null, haploid, systematic mutation set PMID:32819971
- MDL2: null, haploid, systematic mutation set PMID:32819971
- MDM1: null, haploid, systematic mutation set PMID:32819971
- MDM10: null, haploid, classical genetics PMID:36836353; null, haploid, systematic mutation set PMID:32819971
- MDM12: null, haploid, systematic mutation set PMID:32819971; null, haploid, classical genetics PMID:36836353
- MDM30: null, haploid, systematic mutation set PMID:32819971
- MDM31: null, haploid, systematic mutation set PMID:32819971
- MDM32: null, haploid, systematic mutation set PMID:32819971
- MDM34: null, haploid, classical genetics PMID:36836353; null, haploid, systematic mutation set PMID:32819971
- MDM36: null, haploid, systematic mutation set PMID:32819971
- MDM38: null, haploid, systematic mutation set PMID:32819971
- MDS3: null, haploid, systematic mutation set PMID:32819971
- MDV1: null, haploid, systematic mutation set PMID:32819971
- MDY2: null, haploid, systematic mutation set PMID:32819971
- MEC3: null, haploid, systematic mutation set PMID:32819971
- MED1: null, haploid, systematic mutation set PMID:32819971
- MED10: null, haploid, systematic mutation set PMID:32819971
- MED11: null, haploid, systematic mutation set PMID:32819971
- MED16: null, haploid, systematic mutation set PMID:32819971; null, haploid, classical genetics PMID:34302701
- MED17: null, haploid, systematic mutation set PMID:32819971
- MED19: null, haploid, systematic mutation set PMID:32819971
- MED2: null, haploid, systematic mutation set PMID:32819971; null, homozygous diploid, classical genetics PMID:25070095
- MED20: null, haploid, systematic mutation set PMID:32819971
- MED4: null, haploid, systematic mutation set PMID:32819971
- MED6: null, haploid, systematic mutation set PMID:32819971
- MEF1 (Mef1p): null, haploid, systematic mutation set PMID:32819971
- MEF2: null, haploid, systematic mutation set PMID:32819971
- MEH1: null, haploid, systematic mutation set PMID:32819971
- MEI4: null, haploid, systematic mutation set PMID:32819971
- MEK1 (serine/threonine protein kinase MEK1): null, haploid, systematic mutation set PMID:32819971
- MEP2: null, haploid, systematic mutation set PMID:32819971
- MEP3: null, haploid, systematic mutation set PMID:32819971
- MET1: null, haploid, systematic mutation set PMID:32819971
- MET10: null, haploid, systematic mutation set PMID:32819971
- MET12: null, haploid, systematic mutation set PMID:32819971
- MET13: null, haploid, systematic mutation set PMID:32819971
- MET14: null, haploid, systematic mutation set PMID:32819971
- MET15: null, haploid, systematic mutation set PMID:32819971
- MET16: null, haploid, systematic mutation set PMID:32819971
- MET2: null, haploid, systematic mutation set PMID:32819971
- MET22: null, haploid, systematic mutation set PMID:32819971
- MET28: null, haploid, systematic mutation set PMID:32819971
- MET3: null, haploid, systematic mutation set PMID:32819971
- MET32: null, haploid, systematic mutation set PMID:32819971
- MET4: null, haploid, systematic mutation set PMID:32819971
- MET6: null, haploid, systematic mutation set PMID:32819971
- MET8: null, haploid, systematic mutation set PMID:32819971
- MEU1: null, haploid, systematic mutation set PMID:32819971
- MFalpha: null, haploid, systematic mutation set PMID:32819971
- MFB1 (Mfb1p): null, haploid, systematic mutation set PMID:32819971
- MFG1: null, haploid, systematic mutation set PMID:32819971
- MFM1: null, haploid, systematic mutation set PMID:32819971
- MFT1: null, haploid, systematic mutation set PMID:32819971

Phenotype: viable
The ability to grow under standard growth conditions. For S. cerevisiae, this means that visible colonies are formed from single cells on complete glucose medium (YPD) plates at 30 deg C under normal atmospheric conditions.
Identifier: APO:0000113
Parent terms: is a essentiality
